Gene set: ERGOLOID MESYLATES
Species: Homo sapiens
Database: Harmonizome dataset DGIdb Drug Targets 2026
Link: https://dgidb.org/results?searchType=drug&searchTerms=ERGOLOID MESYLATES
Set type: drug
Association: protein-drug associations by data aggregation and curation
Measurement: association by data aggregation

Genes (13):
DRD5, DRD4, ADRA2B, ADRA1B, ADRA1D, HTR1B, DRD3, ADRA2A, ADRA2C, ADRA1A, HTR1A, DRD1, DRD2
